GPCRs, Class A Rhodopsin-like(Mus musculus)
Mus musculus (genes given as human orthologs), Harmonizome dataset WikiPathways Pathways 2014

Link: http://www.wikipathways.org/instance/WP189_r79710
Set type: pathway

Genes (170):
ACKR3, MC2R, CXCR3, GPR50, ADRA2C, ADRA2B, GALR1, CX3CR1, RRH, GCAT, OPRK1, HTR2C, HTR7, CYSLTR1, C3AR1, AVP, ADRB1, PTGDR, BRS3, F2R, SUCNR1, F2RL2, PTGER4, GPR63, OR6A2,
CCR3, NPY5R, APLNR, NMBR, CHRM3, ADORA3, ADRA1D, MAS1, ADRB3, LHCGR, C5AR1, BDKRB1, ADRA2A, AVPR1A, OR5P3, BDKRB2, CCR4, CXCR4, OXTR, HTR1F, HTR5A, AVPR1B, GPR3, MC3R, OR2D2,
P2RY6, HTR1B, OPN4, CXCR5, GALR3, NTSR1, P2RY12, CCKAR, PTGDR2, P2RY2, RGR, OR13J1, CCRL2, HCAR2, HTR1A, GPR27, ADORA2B, OR10J5, OR8B12, GPR33, PTAFR, NPY1R, SSTR2, ADRA1B, ADRA1A,
GPR12, OR11H4, ACKR2, HRH2, CCR8, GPR34, OR10A5, ADORA2A, CCR2, CCR9, HTR4, OPN1SW, GPER1, HTR1D, SSTR4, SSTR3, LTB4R, MTNR1A, GRPR, ADRB2, PTGER3, GPR83, CNR1, MC5R, NTSR2,
OR2C1, DRD4, CHRM1, HTR2B, NPY2R, P2RY14, OR8B8, CMKLR1, FPR1, NMUR1, OR7A17, PTGER1, F2RL3, P2RY13, GPR37, PTGIR, CCR1, OPRL1, CHRM4, GPR35, GPR19, F2RL1, OPN3, AGTR2, MC1R,
OR8D2, OPRD1, TRHR, CCR6, GPR65, OR8B4, CXCR2, HRH1, OR2AG1, GPR87, PTGFR, GALR2, GPR45, CNR2, FSHR, SSTR1, DRD3, P2RY4, AVPR2, OPRM1, OR2S2, AGTR1, OR2D3, OR10A4, TBXA2R,
TSHR, OR10A2, CCR5, EDNRB, OR8D1, PTGER2, HTR6, SSTR5, OR8A1, RHO, CCKBR, OPN1LW, OR2AG2, CHRM2, OXT, FPR2, GPR37L1, HTR2A, P2RY1, GABBR1
